Organism: Danio rerio
Source: FishEnrichr library GO Biological Process 2018
Set type: genes annotated to a Gene Ontology biological process

Genes (26):
ccl39.6 xcl32a ccl19b si:ch211-261n11 ccl38a inpp5kb chuk ikbkb ccl32a ccl19a ccl36 ccl44 LOC100002392 ccl25b zgc:153759 ccl20a zgc:153631 LOC101884623 ccl38 ccl35 cxcl32b ccl20b inpp5ka si:dkey-23c22 ccl34b
ccl25a

Gene list: cellular response to tumor necrosis factor (GO:0071356)
